Disease: amyotrophic lateral sclerosis type 13
Species: Rattus norvegicus
Database: Alliance of Genome Resources disease annotations
Description: An amyotrophic lateral sclerosis where a mutation that has material basis in the ATXN2 gene on chromosome 12 contributes to suscepitbility.
Identifier: DOID:0060204
Synonyms: ALS13; amyotrophic lateral sclerosis 13
Parent terms: is a amyotrophic lateral sclerosis
Evidence codes: IEA electronic annotation

Associated genes (2):
- Atxn2 (ataxin 2): implicated via orthology, IEA based on PBP1 (Sce)
- Atxn2l (ataxin 2-like): implicated via orthology, IEA based on PBP1 (Sce)
